# increased cytosolic calcium level

Organism: Schizosaccharomyces pombe
Source: PomBase single-locus phenotype annotations

A cell phenotype observed in the vegetative growth phase of the life cycle in which the amount of calcium ion measured in the cytosol is higher than normal.

Genes whose perturbation gives this phenotype (7):
- cta3 (P-type calcium transport ATPase Cta3): cta3delta (deletion, Substance quantification) PMID:2145281
- orb6 (serine/threonine protein kinase Orb6): orb6-25 (unknown, Not assayed or wild type, microscopy) PMID:36200871
- pkd2 (plasma membrane TRP-like calcium ion channel Pkd2): pkd2+ (wild_type, Overexpression, reporter gene assay) PMID:21811607
- pmc1 (P2 type calcium transporting P-type ATPase Pmc1): pmc1delta (deletion, Substance quantification) PMID:16928959
- ppb1 (calcium-dependent serine/threonine protein phosphatase calcineurin catalytic subunit Ppb1): ppb1delta (deletion, reporter gene assay) PMID:21811607
- prz1 (calcineurin-responsive transcription factor Prz1): prz1delta (deletion, reporter gene assay) PMID:21811607
- trp1322 (TRP-like ion channel protein): trp1322+ (wild_type, Overexpression, reporter gene assay) PMID:21811607

Identifier: FYPO:0001949
Synonyms: increased cytosolic calcium ion level; increased cytosolic calcium ion level during vegetative growth; increased level of calcium ions in cytosol; increased levels of free cytosolic calcium
Parent terms: is a increased cellular calcium level; is a increased level of substance in cytosol
